Set: PMC4378994-pone.0116668.s006.xlsx-353 Common Genes down-Symbol
Species: Homo sapiens
Database: Enrichr library Rummagene signatures
Study: PMC4378994
Set type: gene sets mined from supplementary tables of open-access papers
Resource: https://rummagene.com/

Labelled down (229):
AURKAIP1, TBCB, ETFB, NDUFA8, RPP21, NBL1, LGALS3, PYCARD, LY6E, VKORC1, AAMDC, TRAPPC1, OAF, ATP5F1D, ANAPC11, AHNAK, LAMTOR5, S100A3, FKBP2, PTGIS, H2AJ, GTF2A2, MDK, PHF5A, MRPS24,
HSPE1, TMEM126A, RABAC1, IFITM3, NME3, NDUFB9, LAMA5, DYNLT2B, ZMYM6, VAMP5, PTTG2, EDF1, ACOT13, COX16, BOLA3, NDUFA12, PEG10, ZNHIT1, H2AC18, GAMT, RPLP1, EBPL, HCFC1R1, SNRPF, CHCHD10,
COX7B, DESI1, RPL14, CUTA, MRPL11, ATP5F1E, NDUFB10, MGMT, IFTAP, METTL5, UXT, COA3, PTMS, UQCC2, SNRPC, KRT10, THYN1, MRPS18C, TMEM256, IFI27L1, CLEC11A, NDUFA2, COPZ2, DDTL, NAA38,
COX17, IFITM1, S100A11, NPM3, MTERF1, BLOC1S1, SUN2, EIF3K, MICOS10-NBL1, DYNLRB1, ATP5MF, CIAO2B, PTTG1, SERF1A, NHP2, LAMTOR2, RPL39L, MRPS33, CCDC167, SF3B5, PSME2, MGST2, WDR83OS, MRPL55, COMMD1,
CFAP68, TRAPPC2L, ATOX1, NENF, MRPL23, TRAPPC5, MCTS1, TAF10, ZNF428, NME4, MTCP1, SNRNP25, CYBA, CDKN3, POP5, STX8, COX14, MRPS17, NDUFA13, MRPL17, SWI5, PCBD1, MRPL22, PRICKLE4, FAM43A,
COX6A1, COX7A1, HINT2, H2AC19, LARP6, TRIOBP, MYL6B, MTHFS, UQCRB, EMC6, PTTG3P, MRPL36, POLR1D, PSMB9, HIGD2B, RNASEK, NAXE, IFI27L2, NUDCD2, DPM3, POLR2G, RPA3, CCDC34, LAGE3, MRPL54,
CYP26B1, CARHSP1, RBIS, MRPL20, ATP5ME, SF3B6, REX1BD, LSM10, DNPH1, NDUFB6, ANG, SMIM19, PLAC9, PHPT1, MRPL24, SIVA1, TMEM205, DBI, UBL5, SERF1B, DNLZ, UQCR10, DCTN3, DEF8, ATP5MC1,
CCDC28B, NDUFA6, MGLL, YBEY, RNF181, MRPS15, LAMTOR4, S100A13, BOLA2B, LSM2, PXMP2, MRPL40, PSMB10, RPS21, GTF2H5, NDUFB3, MORN2, TOMM6, DRAP1, IFI27, TSPO, CLEC3B, ZMAT2, POLR2F, CRIP1,
BOLA2, GTF3C6, TOMM5, RBX1, NDUFB7, FBL, HIGD2A, POLR2I, MICOS13, EXOSC1, MRPL21, HSPB3, CISD1, DDT, NDUFS4, TMEM179B, MSRB2, LY96, SCAND1, MRPL51, LSM5, CFD, CKLF, CHMP2A, ATP5F1EP2,
TLCD5, ATP5IF1, ATRAID, MRPL53
